Phenotype: kinase activity reduced
Species: Caenorhabditis elegans
Database: WormBase phenotype annotations
Description: Any variation that results in a decrease in the catalytic phosphorylation activity of a kinase enzyme compared to control. Catalysts are naturally occurring macromolecular substances known as enzymes. Enzymes possess specific binding sites for substrates, and are usually composed wholly or largely of protein (can include an RNA component). Kinases are enzymes capable of phosphorylating their respective substrates.
Identifier: WBPhenotype:0002213
Parent terms: is a enzyme activity reduced

Genes whose perturbation gives this phenotype (6):
- K08A8.8 (ncRNA): (allele) WBPaper00024218
- cks-1 (Cyclin-dependent kinases regulatory subunit): (allele) WBPaper00026975
- mlk-1 (Mitogen-activated protein kinase kinase kinase mlk-1): (allele) WBPaper00024218
- mek-1 (Dual specificity mitogen-activated protein kinase kinase mek-1): (allele) WBPaper00024218
- lit-1 (Serine/threonine kinase NLK): (allele) WBPaper00003656
- K08A8.4 (ncRNA): (allele) WBPaper00024218
